Disease: Fundic gland polyp
Species: Homo sapiens
Database: DisGeNET, all sources
UMLS: C0920184
Class: Neoplastic Process

Score 0.1 to 0.3 (1):
CTNNB1

Score below 0.1, mostly text-mined (16):
- APC (APC regulator of Wnt signaling pathway)
- FAP (fibroblast activation protein alpha)
- GNAS (GNAS complex locus)
- TP53 (tumor protein p53)
- APBA2 (amyloid beta precursor protein binding family A member 2)
- BRAF (B-Raf proto-oncogene, serine/threonine kinase)
- CHGA (chromogranin A)
- GAST (gastrin)
- KRAS (KRas proto-oncogene, GTPase)
- MCC (MCC regulator of Wnt signaling pathway)
- MUC5AC (mucin 5AC, oligomeric mucus/gel-forming)
- MUC6 (mucin 6, oligomeric mucus/gel-forming (gene/pseudogene))
- SFRP1 (secreted frizzled related protein 1)
- SFRP2 (secreted frizzled related protein 2)
- SFRP4 (secreted frizzled related protein 4)
- AXIN2 (axin 2)
